JAZF1 (JAZF zinc finger 1)
Homo sapiens, ChEA3 tissue library, pancreas

Content: genes co-expressed with the factor in samples of this tissue

Co-expressed genes (300):
MARCHF8 GNG2 EIF4E3 TSHZ1 FOXO1 BICRAL UBE2J1 RASSF5 PPP3CB RAB39B HIPK1 RNF11 VPS37A KAT2B SEC62 MEGF9 RNF6 IDS EPB41L3 BMI1 MEF2A RAB27A ZHX1 ARL15 RCAN2
ATP6V1B2 ARHGEF3 KIAA0408 DNAJC6 CREBL2 PGRMC2 PLEKHF2 UBL3 RYBP KLHL2 DPP8 ZMYND11 TENT5C NR3C2 SCG3 PPP2CB SH3GLB1 PPM1A MAPRE2 MFSD6 RGL1 TUNAR SYT11 TMCC3 TMX4
SNRK METTL14 SIK3 RAB14 PJA2 TAB2 TSPAN7 KDM7A SH3GL2 NAP1L5 RCAN3 SAP30L SCAMP5 ARL8B JAK1 SNX18 NRCAM CERK NR3C1 SNAP91 AFF1 YPEL2 CYYR1 MYO1D NAP1L2
SOS2 ANKH ZFP28 MRFAP1 MAFB PLCL2 TRIQK SCARB2 PRUNE1 MORF4L1 PNMA1 TDP2 EPC2 SYN1 HNRNPH2 SYBU CSDE1 RAPH1 MIMS2 PDCD4 UBE2QL1 C21orf91 DYNLL2 FBXO7 GNAS
GNA13 INA PABIR1 ARB2A RNF19B MAP6 PRDM4 FMN2 LMO2 ACVR1 CCDC47 USP12 VAPB AMIGO1 LMBRD1 AKAP11 LDLRAP1 GNAQ BCL2L11 AFTPH TOX ST13 ITM2B MAGEE1 TBC1D9
ZDHHC2 CNOT6L TPD52 HADH PPM1L PCDHGA2 GABRB3 CGGBP1 GPR27 FOXJ3 SOCS5 SHISAL1 KIAA0232 MTSS1 SHOC2 RSBN1 ZC3H7A CRMP1 NCOA1 RAB5A SYT13 RP11-554D14.2 WASL TERF2IP CYB561D1
ANKRD34C KIF5C KIF3B TMEM170B KLHDC10 PITPNA VAT1L UFL1 PKIA PRKACB LIG4 BCL2L2 MAP3K2 SEC24D PLCXD3 ELMO1 PPM1E SYT7 PPP6C CALM1 TMEM200A SARAF HIPK3 FBXL3 SAMTOR
MARK1 SYT4 PCSK2 HCFC2 PARM1 ZFP3 ZNF148 ST8SIA3 SGCB RRAGA NAPB KIF13A SEC63 NDFIP1 SMARCA2 LAMP2 CPLX2 G3BP2 HABP4 LIMCH1 ZFAND5 MAP2 LRRC4 BECN1 AKT3
RNF180 PDE4B CCNI IKZF5 CYFIP2 NUDT3 ARPP19 SMPD1 PAPSS2 CDC42SE2 ACBD3 RTN1 ZCCHC18 ATP6V1E1 HECA GLIS3 RNF13 SUCO MGAT4A MBP SLC6A17 NPTN GOLPH3 DACH1 NKX6-1
CERT1 ZNF25 CYLD OR2C3 ZNF664 RRM2B ELAPOR1 PPP4R3B TMEM167B GNB1 RTL5 RAI2 OCIAD1 SLC23A2 VAV3 RAB9B ANXA7 TMOD2 THAP5 CTSO SCG2 SLC4A10 PAPOLA ATP6V0A1 RHOQ
TAPT1 RCBTB1 DCK FHIP2A TMEM150C UBR3 VAMP4 GGA2 SGMS1 NFIL3 PAFAH1B1 CACNG5 MTMR6 TANK SEPTIN3 NAP1L3 RP3-403A15.5 NCKAP1 CCSER2 PPM1B LYSMD3 PTPRN CLU PDE8B USP38
SMARCE1 KLF11 JAKMIP1 SPOPL WI2-1896O14.1 CPNE3 GUCY1B1 TPRG1L SACM1L TGOLN2 GPRASP3 PNRC2 RFPL1 PRKAR1A OLFM1 SUSD6 IPMK VWA5A TRAF6 GNAO1 HDHD2 HMGCLL1 SIK2 ENPP2 TNKS2
